# SNARE complex

Organism: Macaca mulatta
Source: Gene Ontology annotations
Aspect: cellular component
Evidence codes: IBA biological aspect of ancestor; IEA electronic annotation; ISS sequence or structural similarity

A protein complex involved in membrane fusion; a stable ternary complex consisting of a four-helix bundle, usually formed from one R-SNARE and three Q-SNAREs with an ionic layer sandwiched between hydrophobic layers. One well-characterized example is the neuronal SNARE complex formed of synaptobrevin 2, syntaxin 1a, and SNAP-25.

Genes annotated directly (5):
- SNAP25 (synaptosome associated protein 25): part of, IEA; ISS
- STX11 (syntaxin 11): part of, IEA; IBA
- SYN2 (synapsin II): part of, IEA
- VAMP2 (vesicle associated membrane protein 2): part of, IBA; ISS
- VAMP3 (vesicle associated membrane protein 3): part of, IEA; IBA

Genes annotated directly: part of, IBA (22):
BET1, CPLX3, CPLX4, GOSR1, GOSR2, LOC114675575, SEC22B, SNAP29, SNAP47, STX10, STX18, STX19, STX1B, STX2, STX4, STX5, STX7, USE1, VAMP1, VTI1A, VTI1B, YKT6

Genes annotated directly: part of, IBA; IEA (12):
VAMP4, STX16, STX6, STX17, SNAP23, STX1A, BNIP1, VAMP8, STX3, CPLX1, SNX4, VAMP7

Further genes annotated to more specific terms (3):
- CPLX2 (complexin 2)
- NAPA (NSF attachment protein alpha)
- NAPB (NSF attachment protein beta)

Identifier: GO:0031201
Parent terms: is a membrane protein complex; part of cytoplasm
Child terms with annotated genes: synaptobrevin 2-SNAP-25-syntaxin-1a-complexin I complex (1); synaptobrevin 2-SNAP-25-syntaxin-1a complex (4); synaptobrevin 2-SNAP-25-syntaxin-3-complexin complex (2)
